Organism: Homo sapiens
Source: Enrichr library Enrichr Users Contributed Lists 2020
Set type: gene lists contributed by users
Resource: https://maayanlab.cloud/Enrichr

Genes (165):
ABCA1 ABHD2 ACAA1 ACAT2 ACOT7 ACP5 ADAM9 ADH5 ADM AKR1A1 AKR1B1 ALAS1 ALDH1A1 ALDH9A1 ALOX15B AOAH APLP2 APOC1 APOE APOL1 APOL2 ARF1 ARPC1B ASAH1 ATP5MC3
ATP6V1B2 C5AR1 CALM2 CALM3 CBR1 CCL5 CCR7 CD14 CD40 CD68 CD74 CD81 CEBPB CISH CLU COL1A1 CTSA CTSB CYB5R1 CYBA CYBB CYP27A1 DBI DDHD1 DECR1
DHRS4 DHRS4L1 DHRS4L2 ECHS1 EIF4EBP1 ENG FDX1 FOS FUCA1 G0S2 GLB1 GM2A GNAI2 GNAS GPI GPX1 HADHB HAMP HCK HEBP1 HEXB HNMT HSD11B1 HSP90AA1 HSP90AA4P
IDH1 IFNAR1 IGF2R INSIG2 IRAK1 IRAK3 ITGB2 JUN KLF9 LGALS9 LGALS9B LGALS9C LILRA1 LILRA2 LILRA3 LILRA4 LILRA6 LILRB1 LILRB2 LILRB5 LIPA LITAF LONP1 LPL LTA4H
MDM2 MGLL MGST1 MGST3 MID1IP1 MIF NCEH1 NCOA4 NDUFA13 NFE2L1 NFKBIA NME1-NME2 NME2 NME2P1 NPC1 NR1H3 P2RX7 PEBP1 PIGK PIK3IP1 PLA2G2D PLA2G7 PLBD1 PLD3 PLIN2
PLPP3 PRDX3 PRKCD PRXL2B PSAP PTAFR PTGDS PTGES RAB7A RDH11 RHOA RIPK2 S100A8 S100A9 SCARB1 SCD SCIMP SCPEP1 SDC4 SERPINF1 SGPP2 SIRPA SLC11A1 SNAI1 SOAT1
SOCS3 SPARC SPP1 TFRC TLR4 TNFRSF14 TRAM1 TREM2 TSPO TXN TXNIP TXNRD1 ZC3H12A ZFP36L1 ZFP36L2

Gene list: metabolic genes
